Organism: Rattus norvegicus
Source: Alliance of Genome Resources disease annotations
Evidence codes: IEA electronic annotation

Associated genes (1):
- Ier2 (immediate early response 2): marker via orthology, IEA based on IER2 (Hsa)

Disease: childhood acute myeloid leukemia
A childhood acute myeloid leukemia that is characterized by the rapid growth of abnormal white blood cells that accumulate in the bone marrow and interfere with the production of normal blood cells.
Identifier: DOID:0070323
Synonyms: childhood acute myeloid leukaemia; paediatric acute myeloid leukaemia; pediatric acute myeloid leukemia
Parent terms: is a childhood leukemia; is a acute myeloid leukemia
